Gene set: Tubulin, conserved site
Species: Homo sapiens
Database: Harmonizome dataset InterPro Predicted Protein Domain Annotations
Link: https://www.ebi.ac.uk/interpro/entry/IPR017975
Set type: protein domain
Association: protein-protein domain associations by sequence similarity to domain signatures
Measurement: association by computational motif search

Genes (21):
- EHHADH (enoyl-CoA hydratase and 3-hydroxyacyl CoA dehydrogenase)
- TUBA1A (tubulin alpha 1a)
- TUBA1B (tubulin alpha 1b)
- TUBA1C (tubulin alpha 1c)
- TUBA3D (tubulin alpha 3d)
- TUBA3E (tubulin alpha 3e)
- TUBA4A (tubulin alpha 4a)
- TUBAL3 (tubulin alpha like 3)
- TUBB (tubulin beta class I)
- TUBB1 (tubulin beta 1 class VI)
- TUBB2A (tubulin beta 2A class IIa)
- TUBB2B (tubulin beta 2B class IIb)
- TUBB3 (tubulin beta 3 class III)
- TUBB4A (tubulin beta 4A class IVa)
- TUBB4B (tubulin beta 4B class IVb)
- TUBB6 (tubulin beta 6 class V)
- TUBB8 (tubulin beta 8 class VIII)
- TUBD1 (tubulin delta 1)
- TUBE1 (tubulin epsilon 1)
- TUBG1 (tubulin gamma 1)
- TUBG2 (tubulin gamma 2)
